Factor: HEXIM1 (HEXIM P-TEFb complex subunit 1) (part 2 of 6)
Species: Homo sapiens
Database: GTRD 20.06
Method: at least one ChIP-seq meta-cluster of the factor in the promoter, -1000 to +100 bp from the transcription start site

Bound genes, continued:
FAM81A, ENSG00000280247, INA, YIPF6, AC073046.1, SEL1L3, POLR2J4, RBM7, SEPHS1, ENSG00000279865, AC069213.1, CHRNB1, ECT2L, ANKRD36C, SMYD3, NEU3, DCAF16, PLOD1, ADPGK, NFKB2, AC012513.1, CT62, DEAF1, TEX13C, KDF1,
ALDOC, ACAP3, DIPK1B, FASTK, CSNK1G1, ZPBP, STIMATE, THAP8, MANEAL, ENSG00000238045, MCM10, BMERB1, FMR1NB, ZNF74, KPTN, PRRC2B, ANAPC10, CRYZL2P-SEC16B, CAPS, ENSG00000241353, TXNRD2, ENSG00000276494, DIRAS3, SLIT2, AL390816.2,
MIR132, MNX1, MBP, QRSL1, BAIAP3, AL357314.1, CAB39, MARVELD2, ENSG00000224318, SLC35D2, STX4, RAB11FIP5, LOC105370802, ENSG00000203616, ENSG00000225169, CNTNAP5-DT, MTO1, PARD6G-AS1, PDE9A, CHEK2, CLDN14-AS1, TALDO1, ENSG00000251405, ATP6V1D, CMKLR2,
TRPM1, MSI2, PCGF1, KHDRBS3, C8orf88, AC068234.3, QPRT, ENSG00000258785, HID1, ENSG00000185960, GRB2, AC113391.2, PSCA, GLUD1, IER2, AC004771.4, MKNK1, CCN1, KDM3B, H1-4, MIR9-3HG, CSNK1D, TIMMDC1, ENSG00000213730, ZDHHC21,
ABCG4, RDH13, OAF, AC055716.3, MAD2L1BP, SUCLA2-AS1, GUSBP11, ZFAT, ENSG00000279781, DBX1, RIMS3, DUSP4, SLAIN1, ANKS1B, MAT2A, DDX3X, LOC105376944, SPMAP2, MIR3200, TBC1D23, ARHGAP12, RPSAP31, GNPAT, LOC105372480, RN7SKP114,
ENSG00000250938, STAT3, PPIAP56, ENSG00000224337, ABCA7, RNF187, NSG1, MYL6B, PSRC1, ENSG00000253697, KLK6, CYP2T3P, ENSG00000258981, ZPBP2, SBDS, KIF13A, RABGGTB, EVA1C, SMTN, AP1B1, UBE3B, DDX52, ENSG00000163602, KRCC1, FBXW7,
RBM48, NDUFAF1, NFRKB, C8orf76, C10orf143, LINC02168, AC022182.1, GALNT1, BLOC1S1, TPTEP1, CMTM8, ARRDC3-AS1, ADAM11, GNAS, SLC27A3, ACRP1, ENSG00000224097, FAM184A, HTR3D, ENSG00000267227, ENSG00000268784, DMXL2, BTBD10, KIF2B, SRP9,
RPS2P46, ENSG00000213076, PGF, ENSG00000249768, APOO, IL10RA, PALM, MALT1, MIR4632, RNA5SP283, AL606970.2, TMEM134, ENSG00000235323, ENSG00000241318, ELMOD2, MT1M, POMT2, NLGN3, SFSWAP, HAX1, ZNF391, ENSG00000248780, EIF4G1, SCARB2, PRSS51,
CHD7, ENSG00000236790, TRPM6, CNTNAP3B, TDRD7, FRAS1, ENSG00000204031, LOC105369167, CDCA8, UNC93B8, DEPTOR, CALR, SRA1, CTNNB1, ENSG00000251209, PGLS-DT, HDAC9, NF1, SPTSSB, RGS9, DYNC1H1, PARGP1, CARD11, ZKSCAN5, WIPI1,
NEUROG1, PRM2, COL6A2, TMEM62, ATP8B1-AS1, SLC17A9, TEX19, FBXL20, CALHM6, TLE5, RRAS, ZNF875, NOP16, GGN, RBM47-AS1, NOP56, ARMH4, MTA1, SIRT6, MORC3, KRT13, STAU1, NAA16, AL132765.2, ZNF329,
LOC392787, RPL34-DT, ANKRD9, SPINT1-AS1, AC091045.1, ENSG00000272994, DHCR7-DT, GID4, USP54, LENG8, RBM19, RAD54L, AC104521.1, AL033528.2, ENSG00000282502, TMEM220, TMEM167B, MIR3193, LOC105372430, PMS2, MTFP1, NCLN, METTL8, HYCC1, ENSG00000277599,
PRKAA2, PPP2CB, NDUFS2, GPR3, PTMS, C11orf87, OPA3, STX1A, ZMAT3, SNORD2, MOGAT3, SERPINA5, DNAJB2, PPP4R3B, LOC100507053, ENSG00000257052, CKLF-CMTM1, TRAIP, ODAD1, PKN2, FBXO27, EMP2, ENSG00000265313, ENSG00000229511, TFAM,
ENSG00000259347, CABLES2, MCRIP1, XBP1, CUEDC2, ENSG00000176378, RPL15, DMTF1-AS1, PFDN2, MIR3143, FAM168A, RPAP2, HOXB6, OSCAR, SLC22A5, MAP2K3, AC011495.3, ACKR3, ENSG00000271576, FGF14, ENSG00000237782, DNAJC25, TUBA1C, NDUFB6, KPNB1-DT,
E2F8, SPEN-AS1, ENSG00000239332, KRT23, BSX, LOC100533852, PPWD1, INTS6, KDM6B, KPNA2, FLRT2-AS1, NRP1, ENSG00000276963, NGDN, AC009686.2, RAB40C, COX7A2, THAP4, AC138028.3, PGGHG, SRRM5, KRT89P, EFNA1, GOLIM4, MACROH2A2,
ARRB1, SF3B1, ENSG00000198526, KRT18P58, ENSG00000267312, DROSHA, LCN2, HLF, ZBTB44, ENSG00000282988, EIF4G2, TUBGCP6, RAB1A, RNPS1, ELK1P1, FOXP1, LACC1, ZNF528-AS1, ENSG00000225975, SMYD5, SAMD8, KIAA1671, HEXB, RNU7-193P, DCBLD2,
LMBRD1, SLC38A4-AS1, CD276, VPS9D1, PCDHGA8, ENSG00000248916, GSE1, GET1, ENSG00000237797, CTBP1, GAPVD1, BLTP3B-DT, FAM20A, ENSG00000229582, ENSG00000267642, AL031587.3, MIR6090, MAN2C1, SNX8, MIR124-2, ENSG00000233073, ENSG00000250574, ENSG00000251440, USP50, RALYL,
LINC00886, ENSG00000232065, BRAP, ENSG00000204860, LRRC4B, AC121757.1, ENSG00000270598, LEF1, ENSG00000231668, CCDC63, ENSG00000235351, ZNF100, ENSG00000276210, MIR6081, ENSG00000196096, NCDN, HSD11B1L, COX8CP1, CYP2E1, NR5A1, FXYD2, MRPL57P7, RNU6-882P, ENSG00000255439, MCCC2,
MIR1258, CCDC40, AC004803.1, ZNF524, LOC286083, ENSG00000226212, FYB2, ENSG00000253172, ENSG00000268083, PSMA4, ELAPOR1, ENSG00000267334, TOMM34, IKBIP, SURF2, ILF3, LARGE1, AC093915.1, FPGS, AC026368.1, ENSG00000274864, ENSG00000273812, DNPEP-AS1, KIN, FCHSD2,
CROCC2, AC123595.2, CCDC160, MDGA1, ADCK5, TMEM106C, SATB1, CLIC5, ENSG00000255909, IGDCC4, LINC01018, PGPEP1, RAP2A, MCTP2, LINC01864, ENSG00000270778, KLHL42, CIAO3, TMEM242, SHFL, AL354919.2, INHBA, RUNDC3B, LDB1, ENSG00000250508,
ABL2, LAG3, HAUS2, TMEM98, RNF4, BX119904.2, FBXL14, PEX13, SYT16, PSTPIP1, SPATA3, ENSG00000272660, CYRIB, LRP6, CFAP100, CDC42SE1, MEF2C, RBFOX3, AL445647.1, FAM25EP, NSMF, DAZAP2, TFF3, FRG1-DT, SDHC,
AC135050.5, NXPH3, LOC107984948, ENSG00000258967, CD164L2, AC099398.1, CEP41, RPL13P5, GID8, SSR2, SPCS2, ENSG00000278736, TESK2, NENF, LOC105371022, KBTBD4, KRTAP5-5, CLDN14, NCMAP, GTF2H1, AP001094.1, ENSG00000269388, ENSG00000218418, ENSG00000251112, LINC01778,
AL353708.1, P2RX5, ARHGAP26-AS1, AC011510.1, CNTNAP2, CRYGEP, CCDC137P1, RNF135, TXNDC12, ATP2A3, ENSG00000255200, RNA5SP277, SLC38A9, ZCRB1, ENSG00000279306, SSBP2, GLRB, ABHD5, PDHA2, RPP40, RNU6-775P, ZNF605, MYCBP, LOH12CR2, RRM2,
SPIN4, TTC19, N4BP2L1, MVB12B, LAYN, REEP6, RPS5P5, ATG9A, MIR7-3, FBL, MIA2, MEIOB, ASB6, TGIF1, CA13, DOCK7, GALK2, SLCO2B1, AC026770.1, LINC03234, MRPL51, PRSS22, HERC2P2, AC109462.2, ZNF382,
TXLNA, OCIAD1, CD55, IL15RA, NKX2-6, METTL17, ATXN7L3, GPR156, FZD1, CCDC88C-DT, SYT7, ENSG00000279128, KAT6A, SNORD45C, LINC02747, CEBPA-DT, ENSG00000264714, SMG5, TRIP4, AL021878.2, CEP112, ENSG00000231187, UGGT2, LIFR-AS1, ENSG00000229766,
PML, LYPD6B, PIK3CD-AS2, NCOA2, LRCOL1, ENSG00000257800, MIR659, R3HDM4, ENSG00000257582, RRAGB, EPHX2, MCAM, ADAMTS13, ACAA2, ARMH1, SEMA6D, KLF13, ELMOD3, NRCAM, XRCC4, KAT8, ZNF32, LRRC32, PIEZO1, AL157832.1,
RNU6-993P, RASSF4, ZNF710, ENSG00000258633, HEYL, DHRS11, SIDT1, ZNF584, PALM3, SHOC1, ENSG00000268751, CAMKK2, ENSG00000267552, AC079305.3, C1orf122, MYL4, PSEN2, ENSG00000213513, PRRX2-AS1, NRBP2, KCNS3, UBE2R2, AQR, PNCK, TIMM44,
ZSCAN26, NR1I2, AC073486.1, ENSG00000151327, KAZN, ENSG00000249740, DENND11, CALB1, AL355581.1, TM7SF3, LETMD1, ENSG00000261017, FBF1, ENSG00000227725, AC004801.3, SVIP, HTATSF1, SCARNA17, SIN3A, MOSPD3, ATF5, ZSWIM9, ZNF862, AC040934.1, RABIF,
TNIP1, ZNF260, AKAP12, WNT10B, PGAP6, MAPKAPK5, RTEL1-TNFRSF6B, PLSCR4, PAF1, ALKAL2, C1QTNF6, ENSG00000251583, LINC01844, RPS2P1, PPM1J, THY1, PDE6B, ZNF20, GSK3B, IQCB1, ESD, LOC107984574, MIR6860, AC018692.3, ENSG00000234355,
ENSG00000280893, HSD17B6, AMACR, HMGXB4, TUBD1, TWF1, NPL, TK2, DPYSL3, ENSG00000063587, TAPBP, CRTAC1, RPS2P47, MFSD2B, AC008278.1, PARP1P1, AC008808.1, CNNM4, HSPA1A, SFR1, NDUFAF2, LINC01353, NDUFA6, RN7SL521P, SUMO3,
WARS2-AS1, CNNM3, PXK, RTBDN-AS1, AC012531.1, NFKBIB, ENSG00000100101, BPTF, LEMD3, TSTD3, FZD9, MIF, AGO3, MAN2A1, AC068385.1, ENSG00000231167, AC027018.1, C11orf24, ENSG00000269153, UBIAD1, ATP1B3, LOC105372295, ENSG00000181222, TSC22D3, ENSG00000226987,
HOMER3, MRM2, ERLIN2, NGFR, SLC17A3, SNORD13P3, FRMD6-AS1, DPF1, ENSG00000213205, CLASP2, CDIN1, SF3A1, ILRUN-AS1, CSTP2, EP300, FAAP20, WRN, LOC124900275, MIR6790, ENSG00000279935, SNRPG, SLC2A11, TMEM248P1, ENSG00000215398, RBM42,
UCHL5, SLC25A52, ENSG00000255045, RHBDF1, DNAJC19, ATP9A, CDCA7P1, BTBD2, MIR1244-3, RPS2P11, DVL3, CCDC15, TRIM68, ZKSCAN8, MCIDAS, TMEM198B, MIR4482, INPP5B, AC145124.1, AC128709.1, THBS2, ADARB2, LINC01285, MLX, RPS2P48,
GAK, ENSG00000262333, TNIP2, ENSG00000181101, ARL2-SNX15, OTP, SH2D7, CERS4, VIRMA-DT, ENSG00000249149, PRELID1, PTGFRN, DIS3, RSF1, PIPOX, STK26, POTEE, ENSG00000267737, CARMIL2, GPR78, LZTS1, U2SURP-AS1, ENSG00000226666, EPIST, INTS7,
ENSG00000243014, IHH, ENSG00000241661, NCK1-DT, TNFSF13B, ERICH3, AC092117.1, AC091212.1, ENSG00000203804, CDKL5, RNF185, ECE2, ENSG00000229388, HGFAC, FLT3LG, ERCC8, CCDC183, TOB1, SRP14, NR2C2, SSBL5P, C8G, ENSG00000213770, VCP, ENSG00000267245,
KIF19, PPP2R5B, MEGF6, MAGI1, MICA, GRIA3, DRC4, MYO5B, THAP12P8, ENSG00000172974, GCFC2, SNORD4A, ARHGAP22, SMARCD1, AC079584.1, OR7E23P, GLIPR1L1, OSBP2, SIPA1, ENSG00000275372, TEDC2, RCC1L, HEMK1, ENSG00000225531, SCAND1,
LOC107984010, ENSG00000230530, AGPS, GOLPH3L, ACVRL1, ADRA1B, AC018685.1, MTSS2, SCMH1, PARP16, ABCB4, PDIA6, ENSG00000261548, TSNARE1, ADAMTS15, ENSG00000280311, ENSG00000227953, SLC25A47, SPTBN1, AC139887.4, LINC01639, RALGAPA1, AMOTL2, PDXK, SOCS5,
TGFA, SNAPIN, CIRBP, TREX2, OSGEPL1, DCAF12, RECK, HERPUD2, FKBP3, TRIML2, LTBR, ETFDH, SYN2, ZNF623, AC079174.1, ENDOV, LINC00301, ATP5MC3, TBL3, ITGAX, PAFAH2, SAMD12, LRRC41, ENSG00000279048, STEAP2-AS1,
RNU6-1237P, IGSF11, NFS1, TRUB2, AP003068.1, ZFHX4-AS1, VSIR, RBPMS, NECTIN1-AS1, KANSL1-AS1, EPS8, HIGD2B, RPTOR, BACE1, ENSG00000232815, DTD1, ENSG00000254732, NPRL2, DGCR10, CELF5, H2AC13, SMIM24, AC105177.1, DLG4, CHURC1-FNTB,
AGPAT5, MELK, PHPT1, LINC01275, ENSG00000188460, ZNF335, AC112484.1, EN2, RABL2B, PKIG, ENSG00000225513, ARAP1, WDR24, SEC24C, Z99572.1, AC011466.3, SMPD4, ORMDL3, AL049870.3, LMBR1L, NOTCH3, OVOL1, HACD4, MRPL10, KCTD3,
CAMK2N2, GOLGA2P9, IFT27, AC008738.1, PRKD3-DT, MIR27A, ENSG00000254105, CYP27C1, AL031848.2, ZNF738, BOLA2P3, ARPC1B, RNF180, DEDD, IL16, LINC00385, MIR208A, AC126177.3, DEMA1, ENSG00000276722, NHLH1, ENSG00000272524, ENSG00000227799, GABRE, CES2,
ENSG00000227653, CS, DNAJC28, KIF2C, RDM1, VAC14, MTCL1, PPP6C, ENSG00000213025, ENSG00000215477, TIMM10B, AL389889.1, NOP9, CAPZA1, LGALS8, ENSG00000234402, LOC124901355, TOMM6, ENSG00000237249, ZNF414, AQP5, ENSG00000235181, CTNNBIP1, TIGD2, CRACDL,
LNX2, PFKFB3, ENSG00000272657, C1orf167, AP006587.1, MICAL2, RBM10, SP3, THBD, TGFBR1, PTPRD-DT, PELI3, C17orf75, SYNGR4, MEIS3, VEZF1, NSA2, C10orf95-AS1, AC067930.3, PCNX4, ENSG00000238058, AC091588.2, TXNDC5, SLC46A2, LY6K,
NOXA1, RNU5E-6P, PITX3, ENSG00000273272, AC104184.1, FAM151B-DT, AC008897.2, ENSG00000224167, NOL11, LINC01783, ENSG00000273674, TTI2, MIR8055, GTPBP4, ENSG00000224465, SNRPD1, LOC124900555, FAM221B, MYMK, TAF13, LOC107985020, TARDBP, LRIF1, DARS2, ZNF521,
C12orf42, RTBDN, SCAF11, CCNB1, ENSG00000250519, RPGRIP1, SCCPDH, JAKMIP1-DT, BCL6B, SIGLEC15, ENSG00000230865, EMG1, TIFA, TNRC6C, ZNF561, ATAD5, ENSG00000237810, WDR48, RNF138, KLHL25, CEMIP, LINC02432, ENSG00000260806, APTR, ENSG00000283010,
HMGA2, PKD1P6, GPAT4, PROC, ENSG00000229413, Z95114.4, PRAME-AS, ANKS3, ZNF320, THTPA, ENSG00000279422, PIGPP4, CEP135, ENSG00000234379, CSGALNACT1, PEG13, NDUFA2, ENSG00000249773, CD44, LDLRAP1, EIF2B5, SYNCRIPP1, PHAX, CPEB1, LINC02377,
ITGB1-DT, PLXDC1, ENSG00000198134, HSPB8, ZCCHC9, RAB27B, AC007375.3, MTMR9, KAZALD1-DT, LOC100505942, TMEM243, OR8K4P, HUS1, TSHZ3, ENSG00000271573, STARD9, PIAS4, SPNS3, ALDH2, ITSN2, PLIN3, DCAF12L2, ACYP1, TTYH3, RPS6KA1,
ENSG00000220924, ZHX3, AC110769.2, PDIK1L, NACA2, PSMC3IP, TGM2, CCDC69, MRM3, ENSG00000234775, TMEM245, CACUL1, C22orf15, ST6GALNAC2, ENSG00000237716, ECI2-DT, AP000692.2, SP7, JUP, PLD5, ANKRD46, NLRC5, LINC02418, BACC1, WEE1,
ENSG00000226986, GALNT12, ENSG00000224728, CEP63, PKM, RNA5SP358, LRP3, LOC101927702, SNHG33, VTRNA1-1, IL17RE, PRPF18, TTC33, GDPD4, SLC35B3, ANPEP, ZNF641, ZNF354B, HIF1A, ZNF341, LOC124900395, IMPDH1, UBE2D4, JARID2, GEN1,
RNF126, CACNA1I, SRP54, AL137009.1, ENSG00000234688, CACNA1B, ENSG00000231160, ANKRD11-AS2, POGLUT2, EIF4EBP2, PAK1, ERC2, PIWIL4-AS1, DLL4, HYPK, ACER3, PARP8, LNP1, ENSG00000224086, ENSG00000263293, AC233992.3, PEA15, ENSG00000268266, ZNF114, LINC01692,
SMOC1, ENSG00000248668, ANKIB1, NECAB2, POLR2H, ENSG00000242073, ENSG00000251396, PRR5-ARHGAP8, MAML3, ARFRP1, ENSG00000228274, RBM3, B3GNT2, LOC124904039, TUBB, CIROZ, METTL23, SPACA1, H2BC4, CEMIP2, RPL36AL, DUBR, LINC01902, ZNF66, SGSM3,
ZNF614, NSUN2, ECHDC3, RN7SL862P, ENSG00000247324, ALG8, LOC102723335, RNVU1-17, AL589935.1, GTF3A, ATIC, ENSG00000272297, RTKN2, USP2, TKTL1, MAP3K2-DT, CCNG1, ENSG00000225905, ZNF263, CMTR2, SPEF1, FUZ, INTS14, ENSG00000237227, ZSCAN12,
ENSG00000261832, GABRA1, EHHADH, ENSG00000257576, ENSG00000230273, ART3, ARIH2, ATP13A2, ACBD5, NPTX2, SLC29A2, SQLE, RPL27AP6, TRERF1, CR1L, FNIP2, ENSG00000176882, PTK7, AL162426.1, COL21A1, TMEM106A, SCRIB, ARHGAP10, MAP4K1, SERPINB1,
PSMD7-DT, NMNAT3, ATG4C, DENND4B, MYOM2, ENSG00000235924, MAEL, ENSG00000197182, SLCO5A1-AS1, RBMS2, OSBPL7, SLC35D1, CHST6, COLEC11, MIR493, CATSPERE, ANTXRL, MIR3147, ENSG00000243022, PGPEP1L, KBTBD6-DT, TRIM7, HEBP2, CDKL3, IL15,
ENSG00000176243, TNFRSF8, DPF3, POLA2, ENSG00000258101, SMIM12, GFOD2, PRRT2, PRAME, ZNF839, ANKRD44, WAS, RPS2P50, CILK1, NIBAN1, NBN, ENSG00000226549, GPSM3, ENSG00000225122, AL139246.5, RPL13AP3, ADORA2A, LINC02907, ZW10, ENSG00000225530,
TAGLN2, ENSG00000257657, SLC25A25, AL691459.1, ADHFE1, SEPTIN7P9, RB1CC1, E2F5, RCOR3, MKS1, ACACA, RPL37, NOL4, CPLANE2, AC025521.1, NKX6-1, GOLGA1, WNT4, LHB, LPIN2, TMEM259, PSMD6, ENSG00000267598, ZC3H15, LINC02965,
SMIM36, ZBED3-AS1, COMMD2, SPC25, LRFN3, BRSK1, TOGARAM2, DOCK6, MYZAP, KCNIP2, MAP1LC3B, NNAT, PLEKHA7, LTBP3, ACER1, LOC390282, SEPTIN4, CFAP251, ENSG00000244513, PPP1R16A, BABAM1, ENSG00000249421, TROAP, CRACR2A, TRAF7,
ENSG00000234091, RNU7-182P, IHO1, MGP, LRRC75A, MVD, SPATA8, ENSG00000233200, CCDC6, ZGPAT, TBCB, EGR2, ZBBX, ALG1L10P, GIP, LST1, PTPRA, DPAGT1, RNU1-129P, TAF1C, ARMC1, PTCRA, ACAD8, NINJ2-AS1, GTPBP6,
CLDN1, SPEM1, AXIN2, INHBB, RNA5SP242, CCPG1, ENSG00000249014, SMARCC1, ENSG00000257878, ZNF691, CAB39L, TMEM169, SCNN1A, RAD54B, PON2, PLK1, PRR16, UBE2V2, IFT70B, RNF217, SLC3A2, SCRN2, HSPE1-MOB4, OLFM3, SMG7-AS1,
AC023300.1, DNAAF3, PDE2A-AS1, CTCFL, SETD5, KMT2E, JARID2-AS1, FRG1HP, DTX2, PSENEN, RNU6-539P, KCTD19, HNRNPAB, RNVU1-14, ABHD8, TMEM150A, SPTBN5, FAM169BP, ZNF592, ID1, PPP1R18, ENSG00000276496, CLN8-AS1, LRRC72, ENSG00000215288,
LARP4, STEAP1, CCNJL, DHFR, LINC00327, SSBP1, SUGCT, GLCE, GFOD3P, AC016396.2, ATXN7, RPSAP17, ENSG00000213630, EIF2B4, ENSG00000233766, C9orf163, ENSG00000241690, RIN3, PPP4C, CYB561D1, SPECC1-DT, ARF4, RPS19BP1, POP7, ENSG00000235581,
AL713866.1, ENSG00000247570, RFX8, TARS1, TBL1XR1, MED18, TMEM233, SGIP1, Z97200.1, AC090630.1, H2BC21, ENSG00000254013, KLK1, HSD11B2, TANK, ZC2HC1C, ENSG00000224897, IQCN, RAB1B, ENSG00000216723, PLAAT4, PPP4R3A, CEP295NL, NACC1, CIMAP2,
MIER1, ENSG00000249738, TMOD2, MAPK4, GALK1, PHACTR4, AP003096.1, TK1, SH3PXD2A, CEP89, NECAB3, STK32C, CENPS, SLC16A14P1, OXSM, THRAP3P1, AKR1E2, NKIRAS2, ARID2, RN7SK, FGF5, SHQ1, SERPINI1, MRPL3, SPINDOC,
RN7SL716P, ATP6V0B, TMEM183A, SLX9, MIR4672, ENSG00000231793, RSPO3, KIF18A, UNC13D, BBS4, TMEM256, AL355310.3, RPS2P29, SHOX2, PPP4R2P4, ENSG00000250762, CCDC74B, RAB7B, ZBTB45, SORBS3, RUVBL2, DUX4L17, ZDHHC16, UBXN2A, GPR26,
TMEM114, CFAP53, PSTK, ENSG00000255900, SANBR, CKAP2L, LOC100131785, EXOC3, ENSG00000229539, ZDHHC18, ZNF148, ZNF7, AC068473.5, ARL16, RABAC1, FTH1P22, ZBTB33, TTLL11, VPS52, LOXL3, VPS36, ZNF653, MTERF1, PEX1, LINC01271,
ENSG00000247735, BAX, CCDC83, HILPDA-AS1, CYREN, LOC100419293, NUP160, SNORD115-37, REDIC1, SOCS2, TPI1, CDK18, FAM3A, ENSG00000248161, SEC61G-DT, BUB1, SART3, KCND2, FGF8, ENSG00000282870, FN3KRP, SOCS5P3, AC018730.1, RNU1-132P, NXPH2,
PCSK4, BHMT, ATP11A-AS1, ENSG00000280403, UHMK1, PCBP2, POLE4P1, ENSG00000233058, CPLX3, TPTE2P7, SYT17, CDH2, ZNF419, AFMID, ZNF598, MIR7-3HG, FAM86DP, RNF145, SH2D4A, PICART1, BCL2L2, LOC100421257, OXCT2, DACT2, ENSG00000227492,
IFT172, CIC, NDUFAB1P1, ATP2B1, FO704657.1, PIGW, LIAT1, FXYD6-FXYD2, HIP1, TICRR, PTPRZ1, ZDHHC4, IMP4, RHEBL1, AC073912.2, SMAD3, TMEM190, AP004609.1, ABHD18, BTBD3, ICE1, CTDNEP1, CNTN3, OAZ2, HAUS4,
TUT1, ENSG00000248127, AGPAT1, AL450990.1, FBXL15, ENSG00000250031, PLPPR1, AC024267.6, KLC3, ZNF532, RPS4Y1P1, LOXL4, ENSG00000258691, ENSG00000272523, AC073389.1, THAP9-AS1, ENSG00000237653, AOX2P, SARM1, ENSG00000267228, MOB1A, ENSG00000224713, AC002470.1, RNU2-32P, MYO18B,
LOC102724178, GALNT7-DT, AHNAK, POLR2F, KHDRBS2, HCFC1R1, MEMO1, AL358472.4, ENSG00000277460, NAA15, ENSG00000255568, ENSG00000254483, ENSG00000258887, ISL1, USP34-DT, ZNF536, SENP3, CACHD1, ZNF2, GH1, ENSG00000248993, LAMC3, ENSG00000230022, ENSG00000270788, RNA5SP359,
GPX4, ENSG00000253553, GLIS1, STARD13, IGBP1, ATP6V1C1, CYP4F36P, TAFA2, CCDC61, ULK3, FECH, AMOTL1, GUCY1B1, CLU, AC005544.2, AC002368.1, USP18, DYRK1B, SEMA4G, VPS33A, ECI2, RRS1, AC090844.2, G6PC3, FGD6,
RINT1, ORC2, NTN1, CTSF, PPP1R42, LINGO1, AC061709.2, BMP2K, IQUB, HMGCR, ZNF488, TRIP13, TMC4, ENSG00000245910, PRR23E, LEFTY2, AC108142.1, ENSG00000267559, SLC46A1, RFC4, MIR4664, MIR212, ENSG00000227495, CEP192, ENSG00000264920,
OPHN1, FOXP4-AS1, WNT5A, N4BP2L2, TRPV6, ENSG00000231243, ARF1, FLRT2, ZNF561-AS1, LIMK1, MIB2, INSC, ZBTB35, DSE, PTPN20, TMEM176A, ENSG00000215237, FAHD2A, RAB26, FOXO1, RINL, PRDM12, C1orf162, PHF23, C19orf38,
ZMYM1, ATP4A, ENSG00000224888, PEDS1, MACROH2A1, AC025283.2, ENSG00000235151, ENSG00000213149, NPLOC4, ENSG00000240050, AC009487.1, ITGB7, LRRC27, AC016168.1, ZNF622, ENSG00000256742, BBLNP1, ENSG00000228801, CCDC149, RNF121, GRIA4, THBS3-AS1, SOAT1, CCDC42, LOC124900178,
RSL1D1, ABHD14B, ZFP14, PIP5KL1, ENSG00000255838, SLC7A5, C10orf67-AS1, GNL1, MBLAC1, ZNF214, PON3, PTPA, SNORD15A, BCDIN3D, SRSF4, RPL17P4, ATAD3A, CAV3, ZNF787, RALGAPA1P1, KLK2, OTUD6B-AS1, VN1R28P, SESN3, STK4-DT,
APOLTP, ENSG00000238041, SCG5, BIRC7, NDUFV1-DT, KATNIP, ZNF83, IMMP2L, CSF3R, RUBCNL, RNU6-826P, MIR200C, ATP10A, ARHGEF10L, ENSG00000234476, AL109837.2, ENSG00000231978, OPRK1, HSD11B1-AS1, ENSG00000227491, WFDC3, SBNO1, SLC16A7, ZNF461, MIR1224,
ENSG00000228532, FAN1, NDUFS1, IPO8, HSPA5P1, ENSG00000227036, LEMD1, SDC4, AC026803.2, ENSG00000225238, ENSG00000270929, LRR1, UBE2F, NEMF, ENSG00000278380, ENSG00000267748, TRIM65, LOC127814295, KIF5A, MARS1, AL358473.1, FKBP15, SELENOW, NT5C1B, GOLGA5,
ANO8, DUT, ENSG00000235338, COL22A1, SUSD4, CSNK1A1P1, ENSG00000233850, ZNF880, BBS1, ENSG00000215840, ENSG00000259557, RGL1, RHOT1P1, EXOC1, ENSG00000277524, ENSG00000260608, PXMP2, SPA17, KANSL1L, FAAP100, DDX19A, XPO5, H1-2, APMAP, WWP2,
DRD1, MRPL20-AS1, ATP5POP1, ENSG00000272525, PGBD4, ENSG00000226933, ABCG2, PGK1, LKAAEAR1, SHH, GRHL2-DT, LOC124902280, HSD52, LARP1, PDSS2, CCDC137, RNF141, DNAJB11, GTF3C2, LRRC57, RPL3, LOC101929609, AC008438.2, LINC00847, PUF60,
ENSG00000205360, LINC01582, ACTN2, ALG3, NDUFA7, LHX9, MIR4520-2, PLP2, CACTIN, MIPEPP3, TMEM217, BEAN1, SLC38A2, AC008060.2, ANKRD35, SCGN, OSGEP, EOLA2-DT, IL6ST, SLC6A20, ENSG00000273217, ADISSP, DBF4, LTO1, LAMB3,
KCNJ9, NR2F1-AS1, HSPBP1, RUVBL1, ENSG00000235968, ZNF383, PXDN, CHD5, MMEL1, NUP188, MORN4, WDR45B, KDM3A, MICOS13, TRMT13, KLHL32, ENSG00000267986, PBLD, ZSCAN30, ARHGEF7-AS2, ENSG00000250264, SNAPC4, NAALADL1, GNB5, UBA3,
CYC1, ARAP3, AC103808.3, ENSG00000271340, ENSG00000258704, FBXW2, KITLG, BNC1, ENSG00000239831, STARD3, ENSG00000196605, MATN3, TTC6, GCNT1, RPS2P32, NOG, RIPOR3, PGAP1, USP14, ENSG00000228043, CFAP69, PIGV, ARHGAP45, ENSG00000236437, ENSG00000226803,
MIR346, KIAA1210, C2orf76, ENSG00000276784, SYS1-DBNDD2, ANKRD37, ACVR1B, PGBD1, TRABD2B, MRS2, ENSG00000275613, POLR2M, ENSG00000277358, AC138230.1, PRKAB1-AS1, AC093702.1, LOC101926907, ENSG00000275945, AL035701.1, HERC3, GRPEL1, LRBA, ENSG00000268279, ENSG00000279785, CNOT12,
UQCC5, EIF1AX, BX323046.1, MTG1, GHRHR, CAMK2A, LINC00879, ENSG00000271888, MIR762HG, TMEM50A, ADA, KCND1, NDE1, JPH3, RAB3GAP2, MARCHF7, HDAC6, CFAP68, RN7SL525P, WRAP53, ATOX1, NQO2-AS1, PAIP1, DHCR7, GOLGB1,
ENSG00000272277, CLCN7, ENSG00000255193, ENSG00000238188, ZPR1, LINC00334, CPSF3, AEBP2, SHANK2, PFAS, STAG2, ITPK1, TCAF1, ENSG00000233547, AC115618.2, TBC1D17, MIR449C, ENSG00000223646, ENSG00000224629, AC139530.1, PLPP6, ENSG00000255533, ENSG00000263063, LINC01962, DEDD2,
ENSG00000267654, CEP57L1, ENSG00000271253, ZNF587B, ENSG00000257179, SNORD93, HMGA1, ENSG00000242960, GRIN2D, SPATC1L, ENSG00000283023, HERC2, AC245052.1, GGT7, PPEF1, GAS7, SRCAP, LPIN3, CST9, RAB22A, CPD, PIGX, ZNF321P, ENSG00000215464, LOC105375844,
ENSG00000234336, PARP11, CYP2D6, PPM1H, ZNF460-AS1, GGA3, CSNK2A2, TLK1, AL359237.1, TLE1, BTF3L4, PLAUR, RN7SL2, STPG1, IZUMO2, NEUROG2, LOC100421259, DHX35, STK31, PTBP1, H2AC15, KRABD1, CLIC4, ATP6V0D1, TTLL6,
LRSAM1, SNX3, GDF10, MAP2K1, ZNF814, CTPS1, DCUN1D4, POLR1G, RNA5SP207, AC120114.2, RPS27AP18, HNRNPM, C2CD2L, TMEM225B, GTF2B, GDE1, TP53I11, SCAF1, DAB1, LINC00606, NPC1L1, AC021188.1, ZNF496, SLC23A2, NHLRC1,
ENSG00000277444, ENSG00000237169, MIR9-1HG, PSMD11, ENSG00000255441, SIM1, FKBP7, RANBP1, KRT87P, ZNF420, EPM2A, TCF4, DMWD, CTNNBL1, MDC1, TRAM2-AS1, MON2, CCDC157, MAP3K2, PYROXD1, RIIAD1, ISCU, PDE4DIP, NUMA1-AS1, MIR4795,
ENSG00000273331, H3Y2, CACNG8, S100A13, CYP46A1, GNE, CLINT1, RAB3IP-DT, ENTR1, PSMC3, BTG1, MUS81, BMP2K-DT, ZNF440, DDA1, KATNA1, LINC01198, DNM1, ZNF766, ENO3, CA7, ANK2, TLK2, ZNF318, ATP1A1-AS1,
SATB2, ENSG00000268660, ZNF497, NIPBL, BMP7, ING3, STRBP, PSMC2, AKAP19, PIERCE2, ZDHHC20, ENSG00000228572, FAM110C, MYO9A, ADPRH, BTN1A1, RPL21P90, VWCE, LPIN1, TEP1, MCHR1, CCND3P1, ENSG00000231516, COL1A2, SLC16A6,
SLC45A2, TPM4, PARP6, ENSG00000277511, SNHG1, AP000892.1, ENSG00000213697, KIF26B-AS1, ENSG00000278020, ENSG00000241411, SLC6A3, LY6G5C, ENSG00000228144, TMEM151B, C3orf38, ENSG00000282278, SH3BP1, MAHAC, ENSG00000226822, ENSG00000253541, OGFRL1, RHCG, RPS2, GLOD4, RNF111,
RBM20, PLXND1, ABHD16A, VPS33B-DT, UTP15, LINC02093, ANP32BP1, MYL12-AS1, DNA2, LINC01535, ANXA2R-AS1, SPATA2L, TMEM44, MTCL2, RPL38, LINC01134, APBA2, ADD3-AS1, SPOCK3, COMT, RBPJ, RBL1, TIPE2, P2RY8, ACTG1P19,
SAXO6, RABL2A, INCA1, AL023803.3, XKR4, ENSG00000268992, TIGD4, ENSG00000235120, RPL23AP79, ENSG00000226507, MBD4, ZNF786, RAB6A, ENSG00000204429, HIPK1-AS1, ENSG00000278334, LINC01503, SCAMP1-AS1, RPS19, ENSG00000265982, RASGRF1, PDPK1, ENSG00000271163, NEMP1, LINC02899,
POC1B-GALNT4, MAP7-AS1, Y_RNA, AC104123.1, BDP1, LINC01551, AP000936.1, ENSG00000270228, SLC9A7, COLGALT1, CD300A, CDC20P1, ATG13, PTPRG-AS1, BAG1, DHRS4, AC004461.2, FARSB, UBN2, NPTXR, NKAIN1, SEMA4A, ADIG, ANKMY2, TBC1D2B,
LENG9, MIR4521, DCTN3, COX7A2L, CHST9, PDXP-DT, NFE2L1, ZNF581, REPS1, PODNL1, JPX, ENSG00000185607, FAM86B1, CNTD1, JDP2, LOC124906712, AC244517.7, MRPL52, AXIN1, SNRNP27, CNBP, MGAT1, ENSG00000255121, ANKMY1, TMEM101,
HSPBAP1, PCDH15, SDHB, TRIM25, DCUN1D2, KLHL12, DAXX, PGAM1P5, PDS5A, C19orf81, SLC39A1, CCAR2, PEX26, ENSG00000230183, ISY1-RAB43, BAZ1A, GIMAP7, FAM220A, FAM185A, MIR4478, PDZD8, ZNF189, ENSG00000249673, MTPN, GSEC,
NEK9, APLP2, ZNF620, LARGE1-AS1, MAMLD1, COPS7B, ENSG00000238286, NECAP1, RNF115, ENSG00000258568, MAPK15, AC026950.2, AIRIM, CLDN15, AL139123.1, KIF18B, AC016027.1, BTN3A1, ARHGEF11, XKR8, MRPL35, SHISA9, CXXC1, RPS16P1, LINC00200,
BANP, IP6K2, TRMT1L, AP4S1, ADGRA2, MFSD12, EPN2, SUGT1P3, TAMALIN, AC021594.2, IRAK3, ENSG00000230124, WDR12, PRIMA1, P4HB, GTF2IP12, ENSG00000230641, ENSG00000256950, FBXO34, XRCC6, AL162274.1, TIMP3, FBXO9, MIA2-AS1, HPSE,
YIPF7, ENSG00000235734, APTX, KIAA0753, RBMXL1, HLA-B, ENSG00000181511, MSC-AS1, UBE2I-AS1, ENSG00000240652, ZNF277, AUH, MCAT, JMJD7-PLA2G4B, ABCB8, KRT14, MRM1, LRRC8C, CHRNA2, AC006157.1, RHPN1-AS1, KLRG1, SLC35E4, EEA1, FAM43A,
MMS22L, ENSG00000232389, SLC71A1, MAGOH-DT, TMEM161A, AC079790.1, HAT1, FMR1, GTPBP8, AHR, IGHD4-23, TLCD4-RWDD3, PELO-AS1, KAT14, ENTPD3, RN7SL471P, MICALL2, HAPLN4, ENSG00000240524, MTBP, PROX2, ABHD12, EPB41L3, ENSG00000188459, HSPA5-DT,
AC010319.3, ENSG00000261420, ENSG00000280367, RPS6KA4, AC084864.1, DDX42, TMA7, C1orf198, ENSG00000232229, ARHGEF19, KRT10, PPP2R2D, MIIP, CREBRF, AC078909.1, ENSG00000267827, SLC39A8, PATJ, PAQR6, TNFRSF11A, SLC9D1, TEX26, CALCA, CTRB1, ENSG00000249996,
ENSG00000226330, WHRN, NKAIN3, DST, UNC5B, RALY, RIC3-DT, THOC1, TGOLN2, RSPO2, SUMF2, ENSG00000233588, ENSG00000264545, LYSMD1, ZNF680, CPSF7, ING5, RHOQ, MALRD1, TRDMT1, LYN, ENSG00000214812, ENSG00000250644, AIFM1, SRPK1,
ENSG00000243352, AC007250.1, ENSG00000279673, CPA6, IGSF1, ENSG00000273249, NR2E1, ENSG00000267530, ZNF211, ENSG00000244573, MIR4281, DDX6, ZNF56P, DSTN, SLC20A1, AC068594.1, PREX1, TRMT10B, TNKS, DOC2B, MRPL42, ENSG00000270591, APEX1, SDHAP1, AC012668.2,
AC013565.3, CSF2RB, NUB1, TMEM131L, CSRNP2, SSBP3, HYDIN, RARRES2P6, KLRD1, RICTOR, CEP72, FAM187A, CTNND1, DCDC1, MRPL16, TMEM121, PSME3, ENSG00000279089, C1GALT1P3, ENSG00000275468, GLTP, ENSG00000227775, ENSG00000151067, ST13P15, TGS1,
NT5C2, AC021439.1, AC022098.2, ALOX12, CTBS, PEX10, RESF1, MFN1, CCDC142, PATL1-DT, SFTA2, RNU6-593P, NIFKP2, H1-5, MIR4733, YKT6, PYM1, PIK3AP1, CEP78, MEIS1, ENSG00000260036, AL513211.1, KRT85, ENSG00000260317, ZFAND3-DT,
CA2, SMIM29-AS1, ENSG00000232202, ANG, ENSG00000250377, LMF1, FAT4, TESPA1, RSBN1, CHUK, TEX56P, WWP1, RNF220, EPHA5-AS1, LARP4B, ENSG00000228393, DHX32, PRUNE2, MYO6, LMAN1, ENSG00000282968, UBE2C, LINC01194, FOSL1, IL10RB,
ENSG00000243993, KIF1B, SLC25A14, RNU6-110P, UROS, TMEM9B, ENSG00000233225, BCKDK, SNORD115-28, LRRC9, LDAF1, CYTH1, ENSG00000283563, MRPL19, ENSG00000228288, MCM3AP-AS1, MRPS2, ZNF398, BAIAP2L1, CADM4, ENSG00000245904, ENSG00000249846, GNL3LP1, SLCO4A1, NPHS2,
KCNMB4, PRKRA, ST13P4, RERG, AC005342.1, AC068389.2, FOXC2, PADI1, ESR2, PCGF2, Vault-3, NRP2, DAZAP1, LOC729654, RPL17, AC099567.1, MIR6853, TES, ACSF2, ACP7, GFPT2, MIDEAS-AS1, EXO1, RGL4, PRKAA1,
H2BC14, SMAD6, SDHAF3, RN7SL443P, SNORD35A, ENSG00000226478, CXXC5, SF3B4, DDX39B, SLC10A7, TMEM80, ARAP2-AS1, ENSG00000233639, ENSG00000245750, ENSG00000229115, MARS2, ENSG00000213184, ENSG00000250517, HPCAL1, SPARC, ENSG00000196205, NFKBIE, ENSG00000270332, RAD51, SLC2A8,
CALB2, ENSG00000259923, PORCN, BNIPL, DOP1B, AC008750.5, UBALD1, ENSG00000274322, HOXA2, ANO6, SEPTIN6, IQCH-AS1, ENSG00000272057, BRPF1, MIR219A1, PHTF2, CUTALP, ENSG00000224916, HOXA-AS3, ENSG00000253218, STARD4-AS1, NES, GSTO2, SGMS1, ATG4D,
ENSG00000216307, CENPU, NFKBID, AC087752.3, ZNF555, AF067845.5, ALKBH2, CYP51A1, SNAPC3, DDX1, WDR91, ENSG00000235420, RN7SL503P, VPS39, ENSG00000232725, ENSG00000257199, TMEM255B, ENSG00000228323, RFX4, HSF4, YTHDC2, TUBGCP5, GALE, DOCK1, ARL2,
RAB11FIP4, BNIP3P1, KLF17, CFD, RYR1, ZNF724, ENSG00000270808, HACD3, CA5BP1, MESD, ATP1B2, ST8SIA6, C1QA, RUNX3, PRMT9, IL20RA, DGAT1, ARMC9, LOC441179, KCNAB2, AC022364.1, MTHFSD, HELQ, ENSG00000228477, GCAT,
AC093732.2, ULBP3, H2BC17, ENSG00000253981, AL138885.2, ENSG00000232912, LONP2, NUDC, BRPF3, DLGAP4, CAPN12, CPXCR1, CLPSL2, ENSG00000236355, ADRA1A, ENSG00000237417, AGAP1, AC004877.1, REX1BD, PTAFR, FRG1JP, VPS13B, AGK-DT, LOC105369147, LIN54,
MIR3188, ENSG00000231031, AC015909.3, MIR548D1, FOXO1B, CYB5R4, ENSG00000232273, DGKK, NUDT17, PDE3A, ENSG00000213601, HACE1, GATAD2B, RMND5B, AC007656.2, C18orf54, PHACTR3, ZNF649, AL450992.1, AARD, SNX24, ENSG00000236606, RHOBTB2-AS1, SLK, PHF20L1
